Gene set: solid
Species: Homo sapiens
Database: Harmonizome dataset GeneRIF Biological Term Annotations
Set type: biological term
Association: gene-biological term associations from literature-supported statements describing functions of genes
Measurement: association by literature curation

Genes (211):
ABL1, ACE, ACTN3, AGA, AIMP1, AKT1, ALK, AMACR, APC, APP, AQP1, ARHGAP45, ARRB1, ATM, ATR, AURKA, AXL, BCL2, BCL2A1, BMP4, BRAF, BRCA1, BRCA2, C4A, CALCA,
CASP7, CCN1, CD177, CD200, CD247, CD274, CD44, CD99, CDH1, CDKN2A, CDX2, CEACAM5, CHD1L, CHEK2, CIP2A, COL18A1, CRLS1, CTHRC1, CTNNB1, CTNNBIP1, CTNND1, CXCL10, CYLD, CYP2C19, DAG1,
DAPK1, DEK, DLL4, DYRK2, EDIL3, EDNRA, EFEMP1, EFEMP2, EGF, EGFR, EIF4E, ELN, ENG, EPHA7, ERBB2, ERBB4, ERCC5, EZH2, EZR, F10, F3, FANCF, FBLIM1, FBLN5, FGF2,
FGF23, FLT4, FOXO1, FYN, GLUL, GPC3, GRB2, H3-3A, HBA1, HBA2, HBB, HBG1, HDAC6, HIC1, HIF1A, HLA-G, HMMR, HOTAIR, HSPA5, IDH1, IDH2, IDO1, IFNG, IGF1, IGF2BP3,
IGFBP2, IGFBP3, IGHV3-21, IKZF1, IL1RN, IL23R, IL4, IL7, IL7R, JAK1, JAK2, KDR, KEAP1, KIT, KPNA2, KRAS, KRT13, KRT5, KRT7, LAMP3, LCN2, LGALS3, LTO1, MAP1LC3B, MAP2K1,
MAP2K2, MAP3K2, MBL2, MCL1, MET, MIR146A, MIR17, MIR183, MIR20A, MIR21, MIR210, MIR34A, MKI67, MMP14, MTOR, MYB, MYC, MYD88, MYOF, NACC1, NBN, NCF1, NECTIN1, NEWENTRY, NF1,
NFATC2, NOS2, NPM1, NQO1, NTN4, OGG1, P2RX5, PARVA, PARVB, PAX2, PAX3, PDCD1, PDGFRB, PDX1, PEBP1, PPP3CA, PPY, PRAME, PROCR, PROM1, PRSS1, PTGS2, PTK2, PTK2B, PTPN11,
PTTG1, PXN, RAD51, RET, RGS1, RGS2, RGS5, RSF1, S100A4, SASH1, SF3B1, SFRP1, SFRP2, SMARCB1, SOX9, SPP1, SPRN, SRSF2, STAT3, STAT5A, TAS2R38, TFPI, TGFB1, THBS1, TNF,
TNFRSF10B, TNFRSF11B, TP53, TP63, TPMT, TRIM35, U2AF1, VEGFA, WNT1, WT1, ZBTB16
